# L1236 HAEMATOPOIETIC AND LYMPHOID TISSUE

Organism: Homo sapiens
Source: Enrichr library Cancer Cell Line Encyclopedia
Set type: genes highly expressed in a cancer cell line relative to other lines
Resource: https://portals.broadinstitute.org/ccle/home

Genes (368):
BCAS1, LOC284648, WNT5B, LOC100506866, ARK2C, CYSLTR2, CTNS, SMPX, LINC01554, TTC29, RPUSD3, MARCO, LOC154092, IL4I1, U2AF1L4, CD40, RBM27, BATF, C9orf78, POU6F2, ATF5, CPOX, AAA1, WNT8A, PRKCE,
TTC39B, LINC00184, SORCS1, CSF1, LHX9, KIF6, PPIP5K1, ZFHX3, IZUMO4, ODAD1, SLC26A4, RGS14, ZBTB24, TULP2, IRF5, NR4A3, SNAP47, NDST4, PLA2R1, DEPP1, H2AC17, LITATS1, NEUROG2, PRRT3, CACNA1G,
CD86, HAAO, HOXD13, TRIM15, DENND4A, COL22A1, EMX1, RGS13, SULF1, FCER2, RRN3P2, CD200R1, TMEM52B, GPR15, CCL5, MAGEB2, HSPA6, CCR7, GRM4, UGT2B17, AOAH, SELENOK, IL4, TNIP3, NTRK1,
TPRG1, AK8, SPACDR, BSN-DT, LOC286002, LOC100505518, C2CD4B, IL13, SIGLECL1, GPSM3, LINC02145, ZNF267, MIR9-1HG, WDFY4, LAMC3, KRT27, KCND1, PLCL1, SLC16A4, DRC9, CYP21A2, MAOA, TNFSF14, TBX19, TBX21,
GBP5, LINC00158, LOC100507516, VWA3B, SGPL1, TBL1Y, SH2D1B, LRRC8C-DT, LOC643085, MYOZ2, SRPK2, CD27, NACA2, BATF3, HOMER2, REPS2, TTLL5, ABCD2, CD99P1, LOC541472, SNX20, AHCYL1, FCGR2B, ADAMTSL2, PPM1L,
LOC100505474, CSF2, LOC100652838, LCP2, CYSLTR1, LOC143188, WDR75, MROH8, RTL5, SNRNP27, LOC100507634, SYNPO2L, GC, MIR155HG, ETV7, EPHB1, NCF2, JAK2, USP2, ALOX15, BBOX1, LRP1, TCP11, LOC400794, IL1R2,
LOC100506762, PTPRT, FAM209A, IL21R, C21orf91-OT1, EIPR1, TNFRSF9, LOC100506994, CYP1B1-AS1, PPP1R3F, PUS10, CCR4, UGT2B15, FAM178B, CDAN1, TNN, LOC100507025, RGS16, SPTB, EDDM3A, MPHOSPH6, H4C8, C3orf18, CLIC2, CD80,
CAMKMT, EMILIN2, TBC1D22B, NR6A1, RAB3C, SLC5A11, LOC100505500, CACNA1D, CMSS1, ABCA13, C17orf58, SLAMF1, H3C3, APBA1, ALOX12B, CES4A, LOC375196, TNNC2, GPC5, CHRNA6, KRT3, RASGRP1, LINC01816, SEC23B, LOC100509205,
LOC100128737, KLHL1, ABHD6, LINC00515, FAM13A-AS1, CYP19A1, APLF, HERC3, TNF, COPA, TP73, MAP3K20-AS1, LRRC52, ANKFN1, PTGER4, SLC13A4, GZMH, PTPN5, RNLS, PHF24, TRIM10, ENTREP1, SGCZ, LOC643783, LINC02381,
AOC3, LOC100505702, H2BC6, RNF32, PDCD1LG2, LRRC63, SLC25A53, H2BC17, KCNN1, LOC100272217, CBLN3, GRM5, SH2D2A, KIF5A, JAM2, HOXD11, KIF2A, MORC1, H3C4, LTA, VAMP7, LOC100129662, RP1, H2BC3, LOC100505609,
ILRUN, RAB7A, MCOLN2, IL33R, PIM2, LOC253962, CASQ1, DYNC2LI1, H2BC10, HS6ST3, ZBTB37, LOC100506172, RPA4, ACOXL, SLC6A13, PPP1R12B, CAMK4, TNFRSF11A, LOC100505478, FCER1A, MYCL, TBXT, ISLR, EDDM3B, TRAV6,
ARID5A, CST11, IL36R, CFAP91, LOC387895, ZBTB39, CLEC16A, GFI1, LOC100288122, GPR132, INHBE, ENPP3, CYP4Z1, H2BC7, SMPD3, PTP4A3, SLC35F3, C4orf54, MAGEB1, GPATCH11, ADORA3, CMA1, LOC284561, MAGEB4, VASH2,
LOC100507429, C6orf47, OR2B6, AKAP13, RGS1, CELF6, TAS1R1, CISH, H4C6, ICMT-DT, FGFBP3, ATF3, LOC100507039, NIM1K, EBI3, GAB2, VSTM2L, MBD2, ZNF541, ANKRD55, LRRC32, DHRS2, MVB12B, DHDH, TMPRSS13,
TMEM217, CST1, NKAPP1, TRAF3IP3, MMP9, HOXC5, IL10RA, XKR4, DNAI3, SLC12A5, DXO, ADPRH, LOC100507466, TSC22D3, SCN2A, HSD3B1, KCNJ1, LOC284837, SH2D1A, IL5RA, EDNRA, CMTR1, PPP1R3A, JPH4, COX11,
IL18R1, ZBTB32, TEX29, EOMES, ATG3, LY6G5C, SOCS1, POU2F3, HELQ, CEP72, GYS2, PATL2, SMAD5-AS1, DNAI1, CCL17, PECAM1, CXCL10, POU2AF3
